Organism: Caenorhabditis elegans
Source: WormBase anatomy annotations

Genes expressed here (25):
- alr-1 (Homeobox ARX homolog alr-1): WBPaper00026656 | enriched, WBPaper00061340
- ant-1.4 (ADP/ATP translocase): WBPaper00031899
- daf-6 (SSD domain-containing protein): WBPaper00025237 | enriched, WBPaper00061340
- dpy-31 (Zinc metalloproteinase dpy-31): WBPaper00024637
- F44A2.3 (Lipid-binding serum glycoprotein C-terminal domain-containing protein): WBPaper00030985
- gon-14 (HAT C-terminal dimerization domain-containing protein): WBPaper00024213
- grd-15 (Ground-like domain-containing protein): WBPaper00006525 | enriched, WBPaper00061340
- grl-12 (Ground-like domain-containing protein): WBPaper00028754 | enriched, WBPaper00061340
- grl-2 (Ground-like domain-containing protein): WBPaper00006525 | enriched, WBPaper00061340 | uncertain, WBPaper00028754
- hlh-29 (BHLH domain-containing protein): WBPaper00029063
- itr-1 (Inositol 1,4,5-trisphosphate receptor itr-1): WBPaper00004568 | enriched, WBPaper00061340
- lite-1 (High-energy light unresponsive protein 1): WBPaper00046411 | enriched, WBPaper00061340
- mab-31 (Male abnormal protein mab-31): WBPaper00036735
- mir-235 (ncRNA): WBPaper00042363
- nas-37 (Zinc metalloproteinase nas-37): WBPaper00024579
- rhr-1 (Ammonium transporter AmtB-like domain-containing protein): WBPaper00006525 | enriched, WBPaper00061340
- rig-1 (neuRonal IGCAM): WBPaper00033047
- srab-8 (Serpentine Receptor, class AB (Class A-like)): WBPaper00053510
- srh-270 (Serpentine Receptor, class H): partial, WBPaper00053510
- srsx-30 (G-protein coupled receptors family 1 profile domain-containing protein): WBPaper00053510
- unc-33 (Amidohydrolase-related domain-containing protein;Protein unc-33): WBPaper00004727
- unc-53 (Adapter protein unc-53;Calponin-homology (CH) domain-containing protein): WBPaper00005353
- ver-1 (Protein ver-1): uncertain, WBPaper00005430
- wrt-6 (Warthog protein 6 N-product): WBPaper00003717 | enriched, WBPaper00061340
- ztf-16 (Zinc finger protein ztf-16): WBPaper00040681 | enriched, WBPaper00061340

Genes expressed here: WBPaper00006525 (11):
- mask-1 (Ankyrin repeat and KH domain-containing protein mask-1;K Homology domain-containing protein)
- pqbp-1.1 (WW domain-containing protein)
- grl-10 (Ground-like domain-containing protein)
- abt-4 (ABC transporter domain-containing protein)
- enol-1 (Enolase)
- sru-19 (Serpentine Receptor, class U)
- grl-17 (Ground-like domain-containing protein)
- srp-2 (Serpin domain-containing protein)
- grl-6 (Ground-like domain-containing protein)
- ZK792.4 (ANK_REP_REGION domain-containing protein)
- egl-19 (Voltage-dependent L-type calcium channel subunit alpha)

Genes expressed here: enriched, WBPaper00061340 (290):
col-187, ptr-20, fbxb-101, fmo-4, F48C5.2, Y48G1BL.7, atn-1, ifa-4, mig-39, F52C9.5, lpr-3, cnc-10, oac-46, F55F8.8, C07D8.5, F58E6.11, F52E1.5, cutl-12, F10E9.11, T04G9.4, dyf-4, nxnr-1, F59E11.7, F14H12.3, otpl-1,
cutl-24, T03F7.7, M163.7, oac-40, tyr-2, best-13, bcl-11, F14F9.8, col-14, K03A11.5, fmil-1, R05A10.2, Y41G9A.5, B0198.3, Y71G12B.17, srg-23, nhr-154, T13C2.2, F20G2.3, C39D10.7, sas-4, R05D3.9, nhr-23, aman-3, M88.3,
gpa-12, jud-4, col-34, nhr-136, arx-1, C09G9.5, cutl-29, F35B12.9, cutl-4, srlf-1, F13H10.6, F22B7.1, F45D3.1, lpr-4, grd-6, C34B2.9, dbd-15, T23F4.2, F13C5.3, lgc-27, F23F1.6, F56B3.2, npax-2, F55C9.14, pdi-2,
cutl-26, C01A2.2, T09B9.1, F13H6.5, R02E4.3, pept-2, Y57E12AR.1, gldi-7, cutl-17, Y22D7AL.6, C09G1.4, gly-3, C06E7.4, F47E1.2, M163.6, vab-9, tag-77, K09B3.1, Y42G9A.2, hsp-43, ZK402.3, rhi-1, F16F9.3, mlt-7, glam-5,
adt-2, gst-5, Y71G12B.25, C07A9.5, C16B8.2, C01B10.9, F35C11.7, R04B3.1, C54D10.10, grd-7, Y18H1A.9, unc-23, R102.11, C34C6.3, cutl-9, dhs-5, F32A5.4, C07E3.10, F15A8.1, srbc-1, acy-4, F09C6.12, F26F12.5, cyp-33E2, let-23,
mlt-9, F53H4.3, T23F6.5, ZK185.4, atf-8, R07G3.8, abu-12, C43F9.11, dbn-1, arrd-10, lpr-6, K01A2.5, gly-6, cut-4, C15F1.2, acs-20, Y105E8A.13, T16G1.2, C56C10.6, fkb-7, zak-1, blmp-1, ceh-37, nhr-31, F08G2.8,
F32D8.7, Y32H12A.1, magu-4, col-48, B0403.5, srx-45, col-113, glb-1, hog-1, lin-24, bus-18, grl-1, M88.4, lntl-1, nhr-62, ifa-1, bed-3, ZC449.5, msa-1, acr-14, grd-5, mec-8, clc-8, abch-1, F09C6.11,
lpr-5, lips-10, tkr-3, F01G10.10, mam-4, hhat-1, tag-325, elt-6, W04H10.6, lpr-1, F59F5.7, F58E6.13, F09A5.2, T01D3.3, F39D8.3, gpx-5, H10E21.4, C09F5.1, bus-10, bus-24, Y57A10A.24, elf-1, arx-4, W06A11.1, gad-3,
clp-7, col-75, C30H6.5, sym-2, C34B4.3, sssh-1, spp-13, C46H11.3, F53A10.2, F32B4.8, cuti-1, zipt-2.2, gly-8, pqn-74, col-109, plst-1, vha-5, dhs-20, slt-1, cdr-4, Y54F10AM.6, T05H4.4, cdh-12, cnnm-1, F28H7.8,
F01G10.9, mua-3, lgc-33, ctg-1, col-174, dbd-20, exc-12, T20F5.4, lips-3, sma-2, gst-33, T01C8.2, C06G1.1, T14B4.5, C34B2.11, cpn-2, spp-24, dbd-7, tep-1, nhr-61, D2092.8, rom-2, cutl-21, che-14, col-111,
C27A7.8, plc-3, C29E4.15, cyp-34A8, ptr-16, C18D11.1, cutl-20, ZK909.3, F46C8.8, fbxb-56, nhr-183, Y73F8A.32, egl-18, T04C12.11, ttx-1, gap-2, ZK643.2, Y45F10A.7, F59B10.5, cpg-22, C09G9.3, toh-1, abcx-1, ptr-17, M03E7.2,
brp-1, Y38A10A.11, cutl-16, Y32G9B.1, col-97, F57F5.3, ceh-43, nhr-162, spi-1, agmo-1, C49H3.16, hpo-36, F35G2.1, lin-26, K03H9.3

Structure: AMsoR
Amphid socket cell, right
Identifier: WBbt:0003929
Parent terms: is a amphid socket cell; part of anterior ganglion (ant); part of amphid right sensillum
